# response to gold nanoparticle

Organism: Rattus norvegicus
Source: Gene Ontology annotations
Aspect: biological process
Evidence codes: IEP expression pattern

Any process that results in a change in state or activity of a cell or an organism (in terms of movement, secretion, enzyme production, gene expression, etc.) as a result of a gold nanoparticle stimulus.

Genes annotated directly (3):
- Mpo (myeloperoxidase): involved in, IEP PMID:23150627
- Tlr4 (toll-like receptor 4): involved in, IEP PMID:23150627
- Tnf (tumor necrosis factor): involved in, IEP PMID:23150627

Identifier: GO:1990268
Parent terms: is a response to transition metal nanoparticle
